GO term: NAD DNA ADP-ribosyltransferase activity
Species: Mus musculus
Database: Gene Ontology annotations
Description: Catalysis of the transfer of the ADP-ribose group of NAD+ to a residue in double-stranded DNA.
Identifier: GO:0140294
Parent terms: is a pentosyltransferase activity
Aspect: molecular function
Evidence codes: IEA electronic annotation; ISO sequence orthology; ISS sequence or structural similarity

Genes annotated directly (3):
- Parp1 (poly (ADP-ribose) polymerase family, member 1): enables, ISO
- Parp2 (poly (ADP-ribose) polymerase family, member 2): enables, ISS; IEA; ISO
- Parp3 (poly (ADP-ribose) polymerase family, member 3): enables, ISS; IEA; ISO
